Organism: Homo sapiens
Source: Enrichr library ARCHS4 IDG Coexp
Set type: genes whose expression correlates most with the named gene across public RNA-seq samples
Resource: http://amp.pharm.mssm.edu/archs4

Genes (299):
A1CF, AADACL2, AADACL3, ABCA12, ABCA6, ABCB11, ABCB4, ABCD3, ABCG5, ABCG8, AC024560.3, ACADSB, ACMSD, ACOT12, ACOX1, ACOX2, ACSBG1, ACSM2A, ACSM2B, ACSM5, ADAM32, ADH1A, ADH1B, ADH1C, ADH4,
ADH6, ADI1, AFM, AGXT, AGXT2, AKR1B15, AKR1C4, AKR1C8, AL023806.1, ALB, ALDH3A2, ALDH3B2, ALDH8A1, AMBP, ANG, ANGPTL3, AOX1, APCS, APOA5, APOB, APOC4-APOC2, APOF, APOH, ARG1, ARHGEF35,
ASPRV1, AZGP1, AZGP1P1, B4GALNT2, BAAT, BHMT2, C1S, C3, C3P1, C4A, C4B, C4BPA, C4BPB, C5, C6, C8A, C8B, C9, CALHM5, CALML3, CALML5, CARD18, CCDC122, CCDC125, CCDC144A,
CCDC169, CERS3, CFAP69, CFH, CFHR1, CFHR2, CFHR3, CFHR4, CFHR5, CLCA2, CLN5, CLTCL1, CP, CPB2, CPN1, CPN2, CST6, CYB5A, CYP2A6, CYP2B6, CYP2C18, CYP2C19, CYP2C8, CYP2C9, CYP3A4,
CYP3A5, CYP46A1, CYP4A11, CYP4A22, CYP4F2, CYP8B1, DCD, DELEC1, DGAT2L6, DMGDH, DMKN, DPYS, DSC1, DSG1, DSP, DST, EHHADH, ENDOU, EPPIN, ERVW-1, F11, F12, F13B, F2, F9,
FAM241A, FAM47E, FBXO15, FCN2, FGA, FGB, FGG, FGL1, FLG, FLG2, FMO5, FNTA, FOXD4L5, FRK, FRRS1, FTCD, G6PC1, GADL1, GAN, GATM, GBP7, GCKR, GH1, GLYAT, GLYATL1,
GRHL1, GYS2, HABP2, HAL, HAO1, HAO2, HGD, HNF4A, HP, HPR, HPX, HRG, HSD11B1, HSD17B13, HSD17B2, HSD17B6, HTR4, IDE, IGFL4, INHBC, INTU, ITIH1, ITIH3, ITIH4, KIAA1671,
KLKB1, KNG1, KPLCE, KRT2, KRT77, KRT79, KYNU, LBP, LCE1B, LCE2B, LECT2, LIPK, LPA, MAT1A, MBL2, MST1, MTND4P20, MYO5B, MYORG, NOPCHAP1, NR1H4, NR1I2, NXNL2, OIT3, OR7A5,
ORM1, ORM2, OTC, PAH, PCK1, PERP, PIP, PKHD1, PLA2G12B, PLA2G4F, PLA2R1, PLD1, PLEKHA5, PLG, PLGLB2, PNLIPRP3, POF1B, PON1, PON3, POTEC, PRKAA1, PROC, PSAPL1, PTGFR, PTPN3,
RBM11, RBP4, RDH16, REXO1L1P, RGN, ROCK1P1, RORA, RP11-146B14.1, RP11-400G3.5, RP11-407N17.3, RP11-453N18.1, RP11-574M7.1, RP11-749H20.3, RPAP2, RPTN, SAA4, SACK1B, SDC1, SDR9C7, SEC14L6, SELENOP, SERPINA10, SERPINA12, SERPINA4, SERPINB12,
SERPINB5, SERPINC1, SLC10A1, SLC12A2, SLC17A1, SLC17A2, SLC22A1, SLC22A25, SLC22A7, SLC25A47, SLC27A5, SLC28A1, SLC2A2, SLC5A8, SLCO1B1, SPATA6L, SPINK5, SPTLC3, SRD5A1, STAB2, SULT1B1, SULT1E1, SULT2A1, SZT2, TAT,
TDO2, TEX35, TIGD1, TPH2, TRAPPC3L, TSKU, TTC39B, UGT1A3, UGT1A4, UGT2B10, UGT2B15, UGT2B27P, UGT2B4, UGT2B7, UGT3A1, UPB1, UTS2B, VTN, WDR72, WFDC5, ZC3H11D, ZNF471, ZNF670-ZNF695, ZPLD1

Set: PIK3C2G IDG kinase ARCHS4 coexpression
